Organism: Homo sapiens
Source: Probes & Drugs

Targets (4):
- SLC6A1 (solute carrier family 6 member 1): biochemical pActivity 4.66; cellular pActivity 5.22
- SLC6A11 (solute carrier family 6 member 11): biochemical pActivity 4.29; cellular pActivity 4.29
- SLC6A12 (solute carrier family 6 member 12): biochemical pActivity 5.4; cellular pActivity 5.0
- SLC6A13 (solute carrier family 6 member 13): biochemical pActivity 4.72; cellular pActivity 4.71

Compound: (R)-NIPECOTIC ACID
